Organism: Homo sapiens
Source: Harmonizome dataset GeneRIF Biological Term Annotations
Set type: biological term
Association: gene-biological term associations from literature-supported statements describing functions of genes
Measurement: association by literature curation

Genes (20):
PPP1R1B, COL4A4, PLK1, RS1, NEK2, CPAP, LAMA1, LAMA5, CROCC, DSG3, DSG1, ALOX5, SGO1, CASP6, COL4A3, CASP8, RELN, PCNT, CEP250, DYSF

Gene set: splitting
